Transcription factor: SOX5 (SRY-box transcription factor 5)
Species: Homo sapiens
Database: ChEA3 tissue library, other lower GI
Content: genes co-expressed with the factor in samples of this tissue

Co-expressed genes (300):
TECRL, GGNBP1, DELEC1, TEX35, RP11-749H20.3, TPRXL, SLF2, ZPBP2, ASB4, CTD-2062A1.2, CYP46A1, KCNV1, IQCF3, RPS4XP5, CPN2, REV3L, TRAPPC3L, PGBD2, MTCYBP14, RP11-484L7.2, ZBTB20, FAM120C, LECT2, RAD54B, OR11A1,
TMC2, AC000367.1, RP11-316K19.3, NXNL2, KATNBL1, LHFPL5, BNIP3P10, CDH12P2, ZNF93, RP1-224A6.8, ZNF37A, BEND6, DDHD1, CCDC169, ZNF670-ZNF695, CAPS2, ANGEL2, AL596220.1, AP002962.1, HSPE1P26, NEK1, BMPR1B, NUDT13, PLEKHA5, WFDC11,
DYNAP, RUFY2, FAM185BP, PRTG, GCSAML, UGGT2, PLCB1, FSBP, NECTIN4-AS1, MTAP, CMYA5, POTEC, ZNF480, AC011242.5, PFN1P2, RP11-453N18.1, TCF12, TRPS1, ATXN1, ZDHHC15, KCNG3, RGR, KRR1P1, HTRA4, CPLANE1,
TPH2, STK3, RP1-290F12.3, RSPRY1, HGF, KIAA0825, ALG10B, TRIM33, PTPN4, CFL1P1, RP3-415N12.1, ZNF254, ZNF680, ZNF37BP, ZNF493, TTC21B, FAM169A, SPATA31G1, ZNF737, MICU3, SRPK2, ZMYM2, RANBP2, PIAS2, TRDMT1,
MTR, NAALAD2, RP11-29O13.1, RNF150, IGFL4, USP45, ATG12P2, FBXO15, ADAM22, USP53, RP11-673D15.7, FCRL5, ZNF780A, NRG4, EFHC1, RP11-219A15.1, PIK3C3, PUS7L, PDE6C, FCF1P5, RIC8B, B3GAT1, ARHGAP20, PSME4, PAPOLA,
ZFP28, DYNC2H1, RAD51B, CFAP69, KLF8, INSL4, RP11-568G11.4, ACSM6, USP37, AC024560.3, ZNF571, CLOCK, ICE2, HACE1, UBN2, ZNF441, LINC02898, CCDC83, PTPRG, MON2, KLHL7, NPAP1, ZNF736, AC007000.10, TIGD1,
KATNAL2, PCDHB12, GADL1, DTWD1, AACSP1, NAALADL2, AL138479.3, WDR35, ZFYVE16, RPL7L1P10, RC3H2, FZD3, DPY19L2P1, PPM1L, ZNF621, VNN3P, APLF, IKZF2, USP9X, AF196972.3, RP11-157K17.5, PAPOLB, RAB11FIP1P1, TIMM9P1, CYB5R4,
WDR41, RP11-271K11.5, AP000866.1, RANBP17, RP11-342L8.2, GOLGB1, WFDC12, ZNF709, GULP1, GPR137C, HOOK3, TRMT5, RUFY3, TSNAX-DISC1, SERPINA10, CTTNBP2, PTPN20, HNRNPR, RP11-460N11.2, KATNAL1, BNIP3P40, RP11-203I2.2, ACSS3, PIKFYVE, PPHLN1,
ZNF626, GLYAT, RP11-317B17.4, AC008072.1, SNRPGP4, TSEN15P2, ATR, CTD-2540L5.9, WDR19, HIBCH, INTU, BNIP3P26, RP11-95I19.2, ATRX, TOGARAM1, AC002400.1, RP11-75A9.3, SPATA7, IPO11, RP11-315D13.1, RP11-631M21.7, OSTCP8, SHOC1, TAS2R64P, ADAM32,
SHPRH, FNTA, CLN5, ZNF667, MESTP1, PHTF1, USP46, VPS8, KRT17P7, SCGB2B2, SRD5A1, SPRY3, BNIP3P22, RP11-39E3.5, ZNF638, PRDX3P4, RP4-620E11.4, GXYLT2, CNTN3, PIGN, PCNX4, CEP70, ZNF782, PABPC4L, CRYZP1,
ZNF280D, NFAT5, RP11-522B15.6, S100PBP, FZD6, ZBTB10, PNPLA5, AC104772.1, TMCC1, ZNF510, TAS2R14, ZNF248, PRDM5, KANSL1L, HSPA8P4, ZNF81, ZNF29P, RP11-192M23.1, SLFN12, AKR1B15, ALG13, POC1B, RP11-995C19.2, NEBL, AL023806.1,
AKAP19, RPS15AP16, GNPTAB, PREX2, ZNF333, RP11-313J2.1, B4GALNT2, TMEM260, RNF180, SUPT20H, SPICE1, LMBR1, CLHC1, GYPE, EPHA6, OXR1, RP11-64D22.1, GTF2F2P1, ZNF420, ZNF780B, PCM1, ATOSA, TDRD6, DHX36, NAA11
